Set: mitotic S phase
Species: Danio rerio
Database: FishEnrichr library Phenotype GeneRIF Predicted zscore
Set type: genes predicted for the term from their co-expression with genes already linked to it

Genes (120):
- actl6a (actin like 6A)
- ajuba (ajuba LIM protein)
- apela (apelin receptor early endogenous ligand)
- arf1 (ARF GTPase 1)
- arf5 (ADP-ribosylation factor 5)
- asb11 (ankyrin repeat and SOCS box containing 11)
- aspm (assembly factor for spindle microtubules)
- aurka (aurora kinase A)
- aurkb (aurora kinase B)
- axin1 (axin 1)
- bmb (brambleberry)
- bms1 (BMS1 ribosome biogenesis factor)
- caprin2 (caprin family member 2)
- ccnd1 (cyclin D1)
- cdc25b (cell division cycle 25B)
- cdc6 (cell division cycle 6 homolog (S. cerevisiae))
- cdh1 (cadherin 1, type 1, E-cadherin (epithelial))
- cdk2 (cyclin dependent kinase 2)
- cdt1 (chromatin licensing and DNA replication factor 1)
- cfdp1 (chromatin remodeling protein CFDP1)
- chd7 (chromodomain helicase DNA binding protein 7)
- cnot8 (CCR4-NOT transcription complex, subunit 8)
- cnp (2',3'-cyclic nucleotide 3' phosphodiesterase)
- ctcf (CCCTC-binding factor (zinc finger protein))
- ctnna1 (catenin alpha 1)
- ctnnb2 (catenin, beta 2)
- cyp11a1.1 (cytochrome P450 family 11 subfamily A member 1, tandem duplicate 1)
- ddx27 (DEAD-box helicase 27)
- ddx39ab (DExD-box helicase 39Ab)
- desi2 (desumoylating isopeptidase 2)
- dkc1 (dyskerin pseudouridine synthase 1)
- dpy30 (dpy-30 histone methyltransferase complex regulatory subunit)
- dtl (denticleless E3 ubiquitin protein ligase adapter)
- dvl2 (dishevelled segment polarity protein 2)
- elavl1a (ELAV like RNA binding protein 1a)
- elavl2 (ELAV like RNA binding protein 2)
- eomesa (eomesodermin homolog a)
- epb41l5 (erythrocyte membrane protein band 4.1 like 5)
- epcam (epithelial cell adhesion molecule)
- esco2 (establishment of sister chromatid cohesion N-acetyltransferase 2)
- ezh2 (enhancer of zeste 2 polycomb repressive complex 2 subunit)
- fbl (fibrillarin rRNA 2'-O-methyltransferase)
- fgfr1a (fibroblast growth factor receptor 1a)
- fzd7b (frizzled class receptor 7b)
- gar1 (GAR1 ribonucleoprotein)
- gdf3 (growth differentiation factor 3)
- gspt1l (G1 to S phase transition 1, like)
- hcfc1a (host cell factor C1a)
- hdac1 (histone deacetylase 1)
- hells (helicase, lymphoid specific)
- hmmr (hyaluronan mediated motility receptor)
- id1 (inhibitor of DNA binding 1, HLH protein)
- irag2 (inositol 1,4,5-triphosphate receptor associated 2)
- jmjd6 (jumonji domain containing 6, arginine demethylase and lysine hydroxylase)
- kif11 (kinesin family member 11)
- lnx2b (ligand of numb-protein X 2b)
- mapk14a (mitogen-activated protein kinase 14a)
- med24 (mediator complex subunit 24)
- med27 (mediator complex subunit 27)
- metap2b (methionyl aminopeptidase 2b)
- mid1ip1l (MID1 interacting protein 1, like)
- mkks (MKKS centrosomal shuttling protein)
- mtrex (Mtr4 exosome RNA helicase)
- nanog (nanog homeobox)
- ncapd2 (non-SMC condensin I complex, subunit D2)
- ncaph (non-SMC condensin I complex, subunit H)
- nucleolin (nucleolin multifunctional protein)
- nup62l (nucleoporin 62 like)
- nus1 (NUS1 dehydrodolichyl diphosphate synthase subunit)
- nusap1 (nucleolar and spindle associated protein 1)
- pak4 (p21 protein (Cdc42/Rac)-activated kinase 4)
- plk1 (polo-like kinase 1 (Drosophila))
- pnn (pinin, desmosome associated protein)
- porcnl (porcupine O-acyltransferase like)
- pou5f3 (POU domain, class 5, transcription factor 3)
- prim1 (DNA primase subunit 1)
- prmt6 (protein arginine methyltransferase 6)
- pwp2h (PWP2 small subunit processome component)
- rac1a (Rac family small GTPase 1a)
- racgap1 (Rac GTPase activating protein 1)
- rad21a (RAD21 cohesin complex component a)
- rarab (retinoic acid receptor, alpha b)
- rbmx (RNA binding motif protein X-linked)
- rbpja (recombination signal binding protein for immunoglobulin kappa J region a)
- ror2 (receptor tyrosine kinase-like orphan receptor 2)
- rrm2 (ribonucleotide reductase M2 polypeptide)
- ruvbl1 (RuvB-like AAA ATPase 1)
- ruvbl2 (RuvB-like AAA ATPase 2)
- ryk (receptor like tyrosine kinase)
- sae1 (SUMO1 activating enzyme subunit 1)
- sall4 (spalt-like transcription factor 4)
- sass6 (SAS-6 centriolar assembly protein)
- selenoh (selenoprotein H)
- slc43a1a (solute carrier family 43 member 1a)
- smad5 (SMAD family member 5)
- smarca4a (SWI/SNF related BAF chromatin remodeling complex subunit ATPase 4a)
- smo (smoothened, frizzled class receptor)
- smyd5 (SMYD family member 5)
- snai1a (snail family zinc finger 1a)
- snu13b (SNU13 homolog, small nuclear ribonucleoprotein b (U4/U6.U5))
- sox11b (SRY-box transcription factor 11b)
- sox19b (SRY-box transcription factor 19b)
- sox3 (SRY-box transcription factor 3)
- sp1 (sp1 transcription factor)
- spns1 (SPNS lysolipid transporter 1, lysophospholipid)
- ssrp1a (structure specific recognition protein 1a)
- tbp (TATA box binding protein)
- tbx16 (T-box transcription factor 16)
- tdgf1 (teratocarcinoma-derived growth factor 1)
- tjp3 (tight junction protein 3)
- tmprss4a (transmembrane serine protease 4a)
- tnpo2a (transportin 2a)
- top2a (DNA topoisomerase II alpha)
- tp53 (tumor protein p53)
- ttk (ttk protein kinase)
- uhrf1 (ubiquitin-like with PHD and ring finger domains 1)
- unga (uracil DNA glycosylase a)
- vangl2 (VANGL planar cell polarity protein 2)
- vox (ventral homeobox)
- vrtn (vertebrae development associated)
